Phenotype: Portal hypertension
Species: Homo sapiens
Database: Human Phenotype Ontology gene annotations
Description: Increased pressure in the portal vein.
Identifier: HP:0001409
Parent terms: is a Abnormality of the hepatic vasculature; is a Increased blood pressure

Genes with this phenotype in their diseases (83):
- ABCD3 (ATP binding cassette subfamily D member 3): congenital bile acid synthesis defect 5 (OMIM:616278, 1/1)
- ACTG2 (actin gamma 2, smooth muscle): Megacystis-Microcolon-Intestinal Hypoperistalsis Syndrome 5 (OMIM:619431, 1/2)
- ACVRL1 (activin A receptor like type 1): Hereditary hemorrhagic telangiectasia (ORPHA:774, frequent)
- ADA2 (adenosine deaminase 2): deficiency of adenosine deaminase 2 (OMIM:615688, 1/5)
- ALMS1 (ALMS1 centrosome and basal body associated protein): Alström syndrome (ORPHA:64, occasional)
- ARHGAP31 (Rho GTPase activating protein 31): Adams-Oliver syndrome (ORPHA:974, occasional)
- ASXL1 (ASXL transcriptional regulator 1): Aggressive systemic mastocytosis (ORPHA:98850, occasional)
- BMP6 (bone morphogenetic protein 6): Symptomatic form of HFE-related hemochromatosis (ORPHA:465508, occasional)
- BTNL2 (butyrophilin like 2): Sarcoidosis (ORPHA:797, occasional)
- CALR (calreticulin): Primary myelofibrosis (ORPHA:824, occasional); Budd-Chiari syndrome (ORPHA:131, very frequent)
- CBL (Cbl proto-oncogene): Aggressive systemic mastocytosis (ORPHA:98850, occasional)
- CC2D2A (coiled-coil and C2 domain containing 2A): Joubert syndrome with hepatic defect (ORPHA:1454, occasional)
- CLDN1 (claudin 1): Neonatal ichthyosis-sclerosing cholangitis syndrome (ORPHA:59303, occasional); neonatal ichthyosis-sclerosing cholangitis syndrome (OMIM:607626, 3/4)
- DCDC2 (doublecortin domain containing 2): Senior-Boichis syndrome (ORPHA:84081, frequent); isolated neonatal sclerosing cholangitis (OMIM:617394, 4/4)
- DGUOK (deoxyguanosine kinase): portal hypertension, noncirrhotic (OMIM:617068, 8/8); mitochondrial DNA depletion syndrome 3 (hepatocerebral type) (OMIM:251880)
- DLL4 (delta like canonical Notch ligand 4): Adams-Oliver syndrome (ORPHA:974, occasional); Adams-Oliver syndrome 6 (OMIM:616589, 1/23)
- DOCK6 (dedicator of cytokinesis 6): Adams-Oliver syndrome (ORPHA:974, occasional)
- DZIP1L (DAZ interacting zinc finger protein 1 like): Autosomal recessive polycystic kidney disease (ORPHA:731, frequent)
- ELN (elastin): Williams-Beuren syndrome (OMIM:194050, occasional)
- ENG (endoglin): Hereditary hemorrhagic telangiectasia (ORPHA:774, frequent)
- EOGT (EGF domain specific O-linked N-acetylglucosamine transferase): Adams-Oliver syndrome (ORPHA:974, occasional)
- F5 (coagulation factor V): Budd-Chiari syndrome (ORPHA:131, very frequent)
- F8 (coagulation factor VIII): X-Linked Thrombophilia due to Factor VIII Defect (OMIM:301071, 1/1)
- FARSB (phenylalanyl-tRNA synthetase subunit beta): Rajab interstitial lung disease with brain calcifications 1 (OMIM:613658, 1/1)
- GBA1 (glucosylceramidase beta 1): Gaucher disease type 1 (ORPHA:77259, occasional)
- GBE1 (1,4-alpha-glucan branching enzyme 1): glycogen storage disease due to glycogen branching enzyme deficiency (OMIM:232500)
- GDF2 (growth differentiation factor 2): Hereditary hemorrhagic telangiectasia (ORPHA:774, frequent); telangiectasia, hereditary hemorrhagic, type 5 (OMIM:615506, 1/3)
- GIMAP5 (GTPase, IMAP family member 5): portal hypertension, noncirrhotic, 2 (OMIM:619463)
- GLIS3 (GLIS family zinc finger 3): neonatal diabetes mellitus with congenital hypothyroidism (OMIM:610199, 12/20)
- GNB2 (G protein subunit beta 2): neurodevelopmental disorder with hypotonia and dysmorphic facies (OMIM:619503, 1/12)
- GPR35 (G protein-coupled receptor 35): Primary sclerosing cholangitis (ORPHA:171, frequent)
- HFE (homeostatic iron regulator): Symptomatic form of HFE-related hemochromatosis (ORPHA:465508, occasional)
- HLA-DRB1 (major histocompatibility complex, class II, DR beta 1): Sarcoidosis (ORPHA:797, occasional)
- IFT56 (intraflagellar transport 56): biliary, renal, neurologic, and skeletal syndrome (OMIM:619534, 1/6)
- IL12A (interleukin 12A): Primary biliary cholangitis (ORPHA:186, frequent)
- IL12RB1 (interleukin 12 receptor subunit beta 1): Primary biliary cholangitis (ORPHA:186, frequent)
- INPP5E (inositol polyphosphate-5-phosphatase E): Joubert syndrome with hepatic defect (ORPHA:1454, occasional)
- IRF5 (interferon regulatory factor 5): Primary biliary cholangitis (ORPHA:186, frequent)
- ITCH (itchy E3 ubiquitin protein ligase): syndromic multisystem autoimmune disease due to ITCH deficiency (OMIM:613385, 1/1); Syndromic multisystem autoimmune disease due to Itch deficiency (ORPHA:228426, occasional)
- JAK2 (Janus kinase 2): Primary myelofibrosis (ORPHA:824, occasional); Budd-Chiari syndrome (ORPHA:131, very frequent); Polycythemia vera (ORPHA:729, occasional)
- KIF12 (kinesin family member 12): cholestasis, progressive familial intrahepatic, 8 (OMIM:619662, 1/4)
- LIPA (lipase A, lysosomal acid type): lysosomal acid lipase deficiency (OMIM:278000, 1/1)
- MED12 (mediator complex subunit 12): cholestasis-pigmentary retinopathy-cleft palate syndrome (OMIM:301068, 1/4)
- MLXIPL (MLX interacting protein like): Williams-Beuren syndrome (OMIM:194050, occasional)
- MMEL1 (membrane metalloendopeptidase like 1): Primary biliary cholangitis (ORPHA:186, frequent)
- MPI (mannose phosphate isomerase): MPI-CDG (ORPHA:79319, frequent)
- MPL (MPL proto-oncogene, thrombopoietin receptor): Primary myelofibrosis (ORPHA:824, occasional)
- MST1 (macrophage stimulating 1): Primary sclerosing cholangitis (ORPHA:171, frequent)
- NAF1 (nuclear assembly factor 1 ribonucleoprotein): pulmonary fibrosis and/or bone marrow failure syndrome, telomere-related, 7 (OMIM:620365, 1/5)
- NEUROG3 (neurogenin 3): Enteric anendocrinosis (ORPHA:83620, frequent)
- NOTCH1 (notch receptor 1): Adams-Oliver syndrome (ORPHA:974, occasional)
- NPHP3 (nephrocystin 3): Renal-Hepatic-Pancreatic Dysplasia 1 (OMIM:208540, 1/3); Meckel syndrome 7 (OMIM:267010, 1/7)
- PIGM (phosphatidylinositol glycan anchor biosynthesis class M): hypercoagulability syndrome due to glycosylphosphatidylinositol deficiency (OMIM:610293, 2/3)
- PKHD1 (PKHD1 ciliary IPT domain containing fibrocystin/polyductin): polycystic kidney disease 4 (OMIM:263200); Caroli disease (ORPHA:53035, very rare); Autosomal recessive polycystic kidney disease (ORPHA:731, frequent)
- POT1 (protection of telomeres 1): pulmonary fibrosis and/or bone marrow failure syndrome, telomere-related, 8 (OMIM:620367, 1/1)
- POU2AF1 (POU class 2 homeobox associating factor 1): Primary biliary cholangitis (ORPHA:186, frequent)
- PRIM1 (DNA primase subunit 1): primordial dwarfism-immunodeficiency-lipodystrophy syndrome (OMIM:620005, 1/5)
- PSMB9 (proteasome 20S subunit beta 9): proteasome-associated autoinflammatory syndrome 6 (OMIM:620796, 1/3)
- PTCRA (pre T cell antigen receptor alpha): immunodeficiency 126, susceptibility to (OMIM:620931, 1/1)
- RBPJ (recombination signal binding protein for immunoglobulin kappa J region): Adams-Oliver syndrome (ORPHA:974, occasional)
- RNU7-1 (RNA, U7 small nuclear 1): Aicardi-Goutieres syndrome 9 (OMIM:619487, 1/16)
- RPGRIP1L (RPGRIP1 like): Joubert syndrome with hepatic defect (ORPHA:1454, occasional)
- RUNX1 (RUNX family transcription factor 1): Aggressive systemic mastocytosis (ORPHA:98850, occasional)
- SCARB2 (scavenger receptor class B member 2): Gaucher disease type 1 (ORPHA:77259, occasional)
- SEMA4D (semaphorin 4D): Primary sclerosing cholangitis (ORPHA:171, frequent)
- SERPINA1 (serpin family A member 1): Alpha-1-antitrypsin deficiency (ORPHA:60, occasional)
- SHPK (sedoheptulokinase): Isolated sedoheptulokinase deficiency (ORPHA:440713, frequent)
- SLC30A10 (solute carrier family 30 member 10): Cirrhosis-dystonia-polycythemia-hypermanganesemia syndrome (ORPHA:309854, frequent)
- SMAD4 (SMAD family member 4): Hereditary hemorrhagic telangiectasia (ORPHA:774, frequent)
- SOX10 (SRY-box transcription factor 10): PCWH syndrome (OMIM:609136, 1/3)
- SP110 (SP110 nuclear body protein): Hepatic veno-occlusive disease-immunodeficiency syndrome (ORPHA:79124, occasional)
- SPIB (Spi-B transcription factor): Primary biliary cholangitis (ORPHA:186, frequent)
- SRSF2 (serine and arginine rich splicing factor 2): Aggressive systemic mastocytosis (ORPHA:98850, occasional)
- STN1 (STN1 subunit of CST complex): cerebroretinal microangiopathy with calcifications and cysts 2 (OMIM:617341, 2/2)
- TCF4 (transcription factor 4): Primary sclerosing cholangitis (ORPHA:171, frequent)
- TET2 (tet methylcytosine dioxygenase 2): Aggressive systemic mastocytosis (ORPHA:98850, occasional); Primary myelofibrosis (ORPHA:824, occasional)
- TJP2 (tight junction protein 2): cholestasis, progressive familial intrahepatic, 4 (OMIM:615878, 2/12)
- TMEM67 (transmembrane protein 67): COACH syndrome 1 (OMIM:216360); Senior-Boichis syndrome (ORPHA:84081, frequent); Joubert syndrome with hepatic defect (ORPHA:1454, occasional)
- TNFSF15 (TNF superfamily member 15): Primary biliary cholangitis (ORPHA:186, frequent)
- TNPO3 (transportin 3): Primary biliary cholangitis (ORPHA:186, frequent)
- TULP3 (TUB like protein 3): hepatorenocardiac degenerative fibrosis (OMIM:619902, 10/15)
- UBR1 (ubiquitin protein ligase E3 component n-recognin 1): Johanson-Blizzard syndrome (OMIM:243800, 1/1)
- ZFYVE19 (zinc finger FYVE-type containing 19): cholestasis, progressive familial intrahepatic, 9 (OMIM:619849, 4/9)
